MAG (Homo sapiens): relations recorded in curated interaction databases

MAG interacts with APP (BioGRID) [PMID 21832049]; COL1A1 (BioGRID) [PMID 2446864]; COL2A1 (BioGRID/HPRD) [PMID 2446864]; COL3A1 (BioGRID/HPRD) [PMID 2446864]; COL4A1 (BioGRID) [PMID 2446864]; COL5A1 (BioGRID) [PMID 2446864]; COL6A1 (BioGRID) [PMID 2446864]; COL9A1 (BioGRID/HPRD) [PMID 2446864]; COL9A2 (HPRD) [PMID 2446864]; COL9A3 (HPRD) [PMID 2446864]; FN1 (HPRD) [PMID 11423128]; FYN (BioGRID/HPRD) [PMID 7525550]; IQCB1 (IntAct/BioGRID) [PMID 21565611]; MAP1B (BioGRID/HPRD) [PMID 11733546]; MARS2 (BioGRID) [PMID 33961781]; MBP (HPRD) [PMID 12237860]; NGFR (HPRD) [PMID 12011108]; NRAS (BioGRID) [PMID 30639242]; PLCB3 (BioGRID) [PMID 33961781]; PLP1 (HPRD) [PMID 12237860]; PRNP (IntAct/BioGRID/HPRD) [PMID 15146195, 29791485]; RIN3 (BioGRID) [PMID 32552912]; RTN4R (HPRD) [PMID 12160746].